Set: Synthesis of PA
Species: Homo sapiens
Database: Harmonizome dataset Reactome Pathways 2024
Link: https://reactome.org/PathwayBrowser/#/R-HSA-1483166
Set type: pathway
Association: protein-pathway associations from curated pathways
Measurement: association by literature curation

Genes (39):
PLD1 GPD2 PLD2 AGPAT2 PLD6 GPAT3 GPAM AGPAT5 PLA2G2E PLA2R1 PLA2G4B PLA2G5 AGPAT1 LPCAT1 LIPI ACP6 PLA2G2A AGPAT4 MIGA2 LPCAT4 GPD1 PLA2G1B ALPI MIGA1 GPD1L
PLA2G4A AGPAT3 DDHD1 LIPH GNPAT LCLAT1 GPAT4 PLA2G2D PLA2G2F PLA2G12A GPAT2 PLA2G4D DDHD2 PLA2G10
